# NR2F6 (nuclear receptor subfamily 2 group F member 6)

Organism: Homo sapiens
Source: ChEA3, GTEx co-expression library
Content: the 300 genes whose expression follows the factor's most closely across GTEx samples

Co-expressed genes (300):
MPST, TST, LSR, SLC25A10, HNF1A, PXMP2, GRTP1, THEM6, STARD10, DMRTA1, MGAT4B, LINC00543, SPR, CACFD1, CLUH, FOXA3, HNF1A-AS1, RAB17, GPT, SOWAHB, EPHX2, CYP2C18, AKR7L, HNF4A, LLGL2,
AKR1A1, BDH1, TMUB1, MARVELD2, COMTD1, COASY, SLC33A2, ESRP2, BAIAP2L1, PBLD, SERINC2, DNAJC22, TMEM238, HPN, FOXA2, SGK2, DOLPP1, GALE, TMEM141, EI24, HMGCS2, HMGCL, COA3, DECR2, HSBP1L1,
SPRYD4, SLC37A4, KRTCAP3, MGST2, RNF128, HSD17B2, PCBD1, RER1, ISOC2, A1CF, TIMM13, SLC17A4, SEMA4G, ABCC6, C8orf82, CYP3A5, CRB3, PGCKA1, TTC38, SEC16B, C1orf210, SLC35D1, CPT2, ADH1C, STEAP3,
TUFM, ABCC6P2, ACADS, SCP2, GPR39, DHRS4L2, MRPS34, PLEKHJ1, FZD5, RASSF7, GPX2, MOGAT2, ACTR3C, ASL, DCXR, PALM3, HDHD3, SEPHS2, DDT, ACAD10, BCS1L, TMEM82, EXOC3L4, CGN, TJP3,
KLC4, ECHS1, LINC00261, SH2D4A, CHP1, PTGR1, PANK1, DCAF11, NR0B2, TIMCC, PHETA1, LDHD, HSD17B8, NR1I2, EHHADH, PPP1R16A, STAP2, ABCD3, ACOX1, HACL2, SUOX, CAPN5, ABCC6P1, LINC01843, UGT2B15,
NAT2, F11, MMAB, EDF1, SHPK, SERPINA4, SMIM2-AS1, PRRG2, XYLB, ECI1, ARHGEF16, ACAA1, CDH1, EBP, MRPL12, C11orf52, ECHDC2, STX19, PRSS8, SHMT1, AP1M2, KDF1, EPS8L2, OMP, DUS1L,
GLOD5, ESRRA, SLC25A13, TMEM220, ZBTB42, TOM1L1, CES3, CYP4F11, SARDH, ENTPD5, HGD, AFMID, ST14, OCEL1, CASP6, CYP2C9, MTARC2, GLYCTK, LINC01687, PROC, B3GNT3, ARSD, BICDL2, GCKR, AGXT,
GOLT1A, SLC28A1, LETM1, SLC25A5, SUCLG2, AHCY, APOC3, TMEM220-AS1, TM4SF4, PLA2G12B, MAT1A, PRR15L, XDH, MCRIP2, CPTP, MTG1, SLC22A7, NUDT8, EFNA2, SMIM22, LNX2, MPDU1, IFRD2, ELMO3, FYB2,
F12, TMC4, ANKS4B, GJB1, RHOD, CYP4F2, CIAO2A, GYS2, SLC39A5, EPN3, DBH-AS1, P4HB, GCHFR, APOC2, TMEM184A, ABCG5, SLC38A3, SERPINF2, HINT2, NAPRT, CBLC, DDTL, PAH, PIK3C3, ZNF823,
PLPP6, C3P1, HGFAC, KRT18, NPAS2, ACSM2A, NR1I3, SLC44A3, TMPRSS6, EVA1A, SLC25A47, SMLR1, MBL1P, F7, TMEM176B, IGFALS, APOA2, NAGS, ACSM2B, AFM, DOK4, GCGR, SLC27A5, PPARA, KLKB1,
SLC2A2, FAM162A, PMPCA, RNF43, SLC41A2, ACP2, LINC01558, PRAP1, MARVELD3, RDH16, YIF1A, ACADVL, NR1H4, SLC22A1, APOC4, TUSC8, CYB5A, ACY1, MRPL23, CES2, NEU4, CYP8B1, TMEM54, EPN1, ADH6,
OR7E14P, AUP1, C1orf226, CLDN7, LYPLA2, RSF1, FAM3A, SMUG1, ACOX2, CNOT11, PGAP3, FAHD1, CYP2D6, ABCG8, RAB11B-AS1, COG3, RBM47, OCIAD2, C8G, TMEM176A, CELF2, PCK2, REPIN1, HECTD3, ANG
